# phytol metabolic process

Organism: Rattus norvegicus
Source: Gene Ontology annotations
Aspect: biological process
Evidence codes: IBA biological aspect of ancestor; ISO sequence orthology

The chemical reactions and pathways involving phytol, (2E,7R,11R)-3,7,11,15-tetramethylhexadec-2-en-1-ol.

Genes annotated directly (2):
- Aldh3a2 (aldehyde dehydrogenase 3 family, member A2): involved in, ISO
- Pecr (peroxisomal trans-2-enoyl-CoA reductase): involved in, IBA; ISO

Identifier: GO:0033306
Synonyms: phytol metabolism
Parent terms: is a diterpenoid metabolic process; is a primary alcohol metabolic process; is a fatty alcohol metabolic process
